# hydro-lyase activity

Organism: Aspergillus nidulans FGSC A4
Source: Gene Ontology annotations
Aspect: molecular function
Evidence codes: IBA biological aspect of ancestor; IEA electronic annotation

Catalysis of the cleavage of a carbon-oxygen bond by elimination of water.

Genes annotated directly: enables, IEA (4):
AN5994, ANIA_07358, ANIA_11135, ilv3C

Genes annotated directly: enables, IBA (4):
ANIA_10599 ANIA_06035 ANIA_05672 ANIA_02121

Further genes annotated to more specific terms (53):
- ANIA_08707 (fumarase FUM1)
- acoB
- ANIA_02896 (putative mitochondrial methylglutaconyl-CoA hydratase (Auh))
- ANIA_10544 (uncharacterized protein)
- ANIA_10455 (uroporphyrinogen-III synthase HEM4)
- echA (enoyl-CoA hydratase echA)
- ANIA_11114 (carbon-nitrogen hydrolase family protein)
- lysF (homoaconitase LysF)
- ANIA_00080 (2-keto-4-pentenoate hydratase)
- ANIA_06639 (putative 2-methylcitrate dehydratase mcdB)
- pkiC
- mde1 (methylthioribulose 1-phosphate dehydratase MDE1)
- cyn1 (putative cyanate hydratase)
- ANIA_10287 (oleate hydratase)
- ANIA_00613 (glucarate dehydratase family protein)
- ANIA_07113 (putative cysteine synthase B)
- ANIA_05611 (carbonic anhydrase canA)
- ANIA_09408 (tetrafunctional fatty acid synthase subunit FAS1)
- luA (3-isopropylmalate dehydratase LEU1)
- ANIA_05820 (cystathionine beta-synthase CYS4)
- cbf5 (pseudouridine synthase swoC)
- mfp (bifunctional hydroxyacyl-CoA dehydrogenase/enoyl-CoA hydratase FOX2)
- ANIA_05000 (hypothetical protein)
- ilv3B (putative mitochondrial dihydroxy acid dehydratase)
- ilv3 (dihydroxy-acid dehydratase ILV3)
- ANIA_07873 (tetrafunctional fatty acid synthase subunit atnM)
- qutE
- ANIA_07471 (pseudouridine-5'-phosphate glycosidase/carbohydrate kinase family protein)
- ANIA_06421 (putative urea hydro-lyase/cyanamide hydratase)
- ANIA_07642 (uncharacterized protein)
- ANIA_05191 (hydroxyacyl-thioester dehydratase HTD2)
- ANIA_04714 (tRNA threonylcarbamoyladenosine dehydratase)
- ANIA_08886 (repressor protein)
- enoA
- stcN
- ANIA_02577 (putative peroxisomal dehydratase)
- ANIA_03782 (oleate hydratase)
- ANIA_06276 (4a-hydroxytetrahydrobiopterin dehydratase)
- ANIA_06796 (glutathione-independent methylglyoxalase)
- acoA (aconitate hydratase ACO1)
- ANIA_05300 (uncharacterized protein)
- ANIA_01403 (porphobilinogen synthase HEM2)
- qutR
- ANIA_05444 (tryptophan synthase)
- ANIA_11129 (uncharacterized protein)
- ANIA_09041 (uncharacterized protein)
- his3 (imidazoleglycerol-phosphate dehydratase HIS3)
- aromA
- trpB (tryptophan synthase TRP5)
- stcK
- ANIA_09297 (oleate hydratase)
- ANIA_05273 (protein hlyA)
- AN1805

Identifier: GO:0016836
Parent terms: is a carbon-oxygen lyase activity
Child terms with annotated genes: 3-dehydroquinate dehydratase activity (5); 3-isopropylmalate dehydratase activity (1); aconitate hydratase activity (4); carbonate dehydratase activity (2); cystathionine beta-synthase activity (2); dihydroxy-acid dehydratase activity (4); enoyl-CoA hydratase activity (6); fumarate hydratase activity (1); homoaconitate hydratase activity (1); imidazoleglycerol-phosphate dehydratase activity (1); methylglutaconyl-CoA hydratase activity (2); phosphopyruvate hydratase activity (1); porphobilinogen synthase activity (1); prephenate dehydratase activity (1); pseudouridylate synthase activity (2); tryptophan synthase activity (2); uroporphyrinogen-III synthase activity (1); 4-alpha-hydroxytetrahydrobiopterin dehydratase activity (1); 2-oxopent-4-enoate hydratase activity (1); cyanate hydratase activity (1); galactonate dehydratase activity (1); glucarate dehydratase activity (1); cyanamide hydratase activity (1); (3R)-hydroxyacyl-[acyl-carrier-protein] dehydratase activity (6); glyoxalase III activity (1); cyanide hydratase activity (1); methylthioribulose 1-phosphate dehydratase activity (1); versicolorin B synthase activity (1); ATP-dependent NAD(P)H-hydrate dehydratase activity (1); 2-methylcitrate dehydratase activity (1); L-fuconate dehydratase activity (1); L-rhamnonate dehydratase activity (1); oleate hydratase activity (3); trans-L-3-hydroxyproline dehydratase activity (1); tRNA threonylcarbamoyladenosine dehydratase activity (1)
